Relations of Homo sapiens PABPC5 in MSigDB transcription factor motif sets, through Pathway Commons

PABPC5 has its expression controlled by MYOD1; PGR; REPIN1; SMAD3; SP1; TAL1; TCF3; TFAP4; ZEB1.